Punctal stenosis
Homo sapiens, Human Phenotype Ontology gene annotations

Punctal stenosis is a condition in which the external opening of the lacrimal canaliculus is narrowed or occluded.

Identifier: HP:0025572
Synonyms: Lacrimal punctum stenosis; Stenosis of the lacrimal punctum
Parent terms: is a Abnormal lacrimal punctum morphology

Genes with this phenotype in their diseases (11):
- ABCA12 (ATP binding cassette subfamily A member 12): Lamellar ichthyosis (ORPHA:313, occasional)
- ALOX12B (arachidonate 12-lipoxygenase, 12R type): Lamellar ichthyosis (ORPHA:313, occasional)
- ALOXE3 (arachidonate epidermal lipoxygenase 3): Lamellar ichthyosis (ORPHA:313, occasional)
- ASPRV1 (aspartic peptidase retroviral like 1): Lamellar ichthyosis (ORPHA:313, occasional)
- CYP4F22 (cytochrome P450 family 4 subfamily F member 22): Lamellar ichthyosis (ORPHA:313, occasional)
- FOXL2 (forkhead box L2): Blepharophimosis-ptosis-epicanthus inversus syndrome plus (ORPHA:572333, occasional)
- LIPN (lipase family member N): Lamellar ichthyosis (ORPHA:313, occasional)
- NIPAL4 (NIPA like domain containing 4): Lamellar ichthyosis (ORPHA:313, occasional)
- SDR9C7 (short chain dehydrogenase/reductase family 9C member 7): Lamellar ichthyosis (ORPHA:313, occasional)
- SULT2B1 (sulfotransferase family 2B member 1): Lamellar ichthyosis (ORPHA:313, occasional)
- TGM1 (transglutaminase 1): Lamellar ichthyosis (ORPHA:313, occasional)
